medial dorsal subperineurial glial cell
Drosophila melanogaster, Alliance of Genome Resources curated wild-type expression

Surface-associated, subperineurial glial cell located on the ventral surface of the embryonic/larval ventral nerve cord. It lies between the intersegmental nerve roots, at 30-60% along the medio-lateral axis, slightly antero-lateral to the medial intersegmental nerve root glial cell. It develops from the NB1-3 neuroblast (Beckervordersandforth et al., 2008).

Identifier: FBbt:00001285
Synonyms: MD-SPG
Parent terms: is a embryonic/larval CNS subperineurial glial cell; is a ectodermal derivative; part of larval ventral nerve cord

Genes expressed here (12):
- CG3168 (uncharacterized protein): (embryonic stage 15, RNA in situ) PMID:18296030; (embryonic stage 14, RNA in situ) PMID:18296030; 1 more
- Eaat1 (Excitatory amino acid transporter 1): (embryonic stage 11, in situ reporter) PMID:18296030; (embryonic stage 16, in situ reporter) PMID:18296030; 5 more
- fz3 (frizzled 3): (embryonic stage 15, in situ reporter) PMID:18296030; (embryonic stage 13, in situ reporter) PMID:18296030; 2 more
- Gabat (gamma-aminobutyric acid transaminase): (embryonic stage 16, RNA in situ) PMID:18296030; (embryonic stage 14, RNA in situ) PMID:18296030; 2 more
- H15 (H15): (embryonic stage 12, in situ reporter) PMID:18296030; (embryonic stage 16, in situ reporter) PMID:18296030; 5 more
- moody (moody): (embryonic stage 14, RNA in situ) PMID:18296030; (embryonic stage 15, RNA in situ) PMID:18296030; 2 more
- Nagk (N-acetylglucosamine kinase): (embryonic stage 15, RNA in situ) PMID:18296030; (embryonic stage 13, RNA in situ) PMID:18296030; 5 more
- Ntan1 (N-terminal amidohydrolase 1): (embryonic stage 14, in situ reporter) PMID:18296030; (embryonic stage 15, in situ reporter) PMID:18296030; 1 more
- pain (painless): (embryonic stage 15, RNA in situ) PMID:18296030; (embryonic stage 14, RNA in situ) PMID:18296030; 1 more
- svp (seven up): (embryonic stage 16, in situ reporter) PMID:18296030; (embryonic stage 14, in situ reporter) PMID:18296030; 2 more
- zfh1 (Zn finger homeodomain 1): (embryonic stage 15, immunohistochemistry) PMID:18296030; (embryonic stage 14, immunohistochemistry) PMID:18296030; 2 more
- zyd (zydeco): (embryonic stage 16, RNA in situ) PMID:18296030; (embryonic stage 13, RNA in situ) PMID:18296030; 2 more
